Organism: Homo sapiens
Source: Enrichr library PheWeb 2019
Set type: genes mapped to variants associated with a trait
Resource: http://pheweb.sph.umich.edu/

Genes (17):
TMEM176B, CYP7B1, CEP128, TGFBR3, CDCA7, PTGR3, CHRM3, BHLHE22, TSHZ3, ZNF385D, HLA-DRB1, PRKX, NCALD, PNPLA3, ZDHHC7, PARD3B, SERPINA1

Gene set: Portal hypertension
